# increased gonadal fat pad weight

Organism: Rattus norvegicus
Source: Rat Genome Database, Mammalian Phenotype annotations

greater than average weight of the encapsulated adipose tissue associated with the ovaries or testes

Genes whose perturbation gives this phenotype (2):
- Lepr (leptin receptor): PMID:20159938
- Adcy3 (adenylate cyclase 3): PMID:39632398; PMID:40492272

Identifier: MP:0009285
Synonyms: increased gonadal fat depot weight; increased perigonadal fat pad weight
Parent terms: is a abnormal gonadal fat pad morphology
